Organism: Homo sapiens
Source: Enrichr library PFOCR Pathways 2023
Set type: genes read from a pathway figure of a published paper
Resource: https://pfocr.wikipathways.org/

Genes (19):
NEDD4, STAT5A, SIGLEC5, CD163, LCN2, IRAK3, CR1, TIFA, GRB10, IL2RB, ORM1, PLAAT4, STAT5B, FLT3, IFNG, TLR5, RNF125, KCNA3, TGFBR3

Gene list: PMC3600829 F4
Study: PMC3600829
